# nicotinamide nucleotide metabolic process

Organism: Danio rerio
Source: Gene Ontology annotations
Aspect: biological process
Evidence codes: IEA electronic annotation

The chemical reactions and pathways involving nicotinamide nucleotides, any nucleotide that contains combined nicotinamide.

Genes annotated directly (2):
- gck (glucokinase (hexokinase 4)): involved in, IEA
- naxd (NAD(P)HX dehydratase): involved in, IEA

Further genes annotated to more specific terms (52):
adpgk2 afmid aldob aldoca aldocb aspdh becn1 eno1a eno4 g6pd gapdh gpia gpib h6pd haao hkdc1 insra kmo kynu mdh1aa mdh1b nadk2 nampt1 nampt2 nampt3.1
nampt3.2 nampt4.1 naprt naxe nmnat1 nmnat2 nmnat3 nudt17 pfkla pfklb pfkmb pfkpa pfkpb pgam1b pgd pgls pkma pkmb pnp6 sarm1 shpk slc25a13 slc25a22a slc25a22b tkta
tpi1a tpi1b

Identifier: GO:0046496
Synonyms: nicotinamide nucleotide metabolism
Parent terms: is a nucleotide metabolic process; is a pyridine-containing compound metabolic process
Child terms with annotated genes: glycolytic process (23); NADP+ metabolic process (10); nicotinamide nucleotide biosynthetic process (16); NAD+ metabolic process (23)
